cohesin loader activity
Gallus gallus, Gene Ontology annotations

Facilitating a conformational change to load a cohesin complex around sister chromatids.

Identifier: GO:0061775
Synonyms: cohesin loading activity
Parent terms: is a catalytic activity, acting on DNA
Aspect: molecular function
Evidence codes: IBA biological aspect of ancestor; IEA electronic annotation

Genes annotated directly (3):
- MAU2 (MAU2 sister chromatid cohesion factor): enables, IBA; IEA
- NIPBL (NIPBL cohesin loading factor): enables, IEA
- NIPBLZ (NIPBL cohesin loading factor Z): enables, IEA
